Organism: Homo sapiens
Source: DisGeNET, all sources
Class: Congenital Abnormality

Score 0.3 or more (2):
- ALX4 (ALX homeobox 4)
- MSX2 (msh homeobox 2)

Score 0.1 to 0.3 (9):
EXT2, ALX3, CREBBP, EP300, FGFR2, RPS19, TWIST1, ALX1, PHF21A

Score below 0.1, mostly text-mined (9):
CACNA1S, SCN4A, CAT, IL6, TNF, UGT8, USP14, PRDM5, QTRT1

Disease: PARIETAL FORAMINA
UMLS: C1868598
